Organism: Homo sapiens
Source: Enrichr library Rare Diseases GeneRIF Gene Lists
Set type: genes associated with a disease
Resource: https://www.ncbi.nlm.nih.gov/gene/about-generif

Genes (65):
SDCCAG8, NPHP3, CEP290, BBS2, IFT172, PKD2, PKD1, FTO, CCDC28B, LZTFL1, LEPR, BBS4, CXCL6, BBS9, LEP, SLC26A4, IQCB1, DBNDD1, MKKS, TRIM2, PITX2, RET, TMEM237, RPGRIP1L, NPHP4,
BBIP1, ARL6, NXNL1, STUB1, BDNF, CEP164, PIAS4, OFD1, CFAP418, DISC1, GLIS2, NFKB1, TMEM67, NMB, TRIM32, NTRK2, ARL13B, IFT27, IFT140, BBS10, PDE6D, BBS1, TTC8, BBS5, VPS13B,
TRIM71, RAB11A, RPGR, PKHD1, WDPCP, NPHP1, RP1, BBS12, MKS1, INPP5E, RAB8A, BBS7, PCM1, ALMS1, TRIM3

Gene set: Bardet-Biedl syndrome
